increased endometrial carcinoma incidence
Mus musculus, Mouse Genome Informatics, Mammalian Phenotype annotations of single-gene genotypes

greater than the expected number of a malignant neoplasm arising from the endometrial tissue, occurring in a specific population in a given time period

Identifier: MP:0004868
Parent terms: is a increased carcinoma incidence; is a increased uterus tumor incidence

Genes whose perturbation gives this phenotype (3):
- Cables1 (CDK5 and Abl enzyme substrate 1): Cables1<tm1Lrz>/Cables1<tm1Lrz> PMID:14729625
- Pten (phosphatase and tensin homolog): Pten<tm1Mak>/Pten<+> PMID:10910075; Pten<tm1Mak>/Pten<+> PMID:15492213
- Stk11 (serine/threonine kinase 11): Stk11<tm1.2Rdp>/Stk11<+> PMID:18245476; Stk11<tm1Tpm>/Stk11<+> PMID:12218179
